Organism: Candida parapsilosis CDC317
Source: Gene Ontology annotations
Aspect: molecular function
Evidence codes: IEA electronic annotation

Genes annotated directly: enables, IEA (395):
ACC1 ADE2 ADE5,7 ADK1 ADP1 AFG1 AFG3 AKL1 ALA1 APA2 ARG1 ATG1 ATM1 ATP1 ATP2 BCK1 BMS1 BUB1 CAF16 CAK1 CBK1 CCC2 CCT2 CCT3 CCT5
CCT6 CCT7 CCT8 CDC15 CDC28 CDC46 CDC48 CDC5 CDC54 CDC60 CDC7 CDR1 CDR1B CDR3 CEF3 CEK1 CEK2 CGT1 CHK1 CHR1 CKA1 CKA2 CLA4 CMK1 CMK2
CPA2 CPAR2_101440 CPAR2_101900 CPAR2_102250 CPAR2_102310 CPAR2_102700 CPAR2_102820 CPAR2_103160 CPAR2_103760 CPAR2_103860 CPAR2_103920 CPAR2_104140 CPAR2_105400 CPAR2_105560 CPAR2_106310 CPAR2_106730 CPAR2_107220 CPAR2_107410 CPAR2_107760 CPAR2_108450 CPAR2_108630 CPAR2_108750 CPAR2_108840 CPAR2_109290 CPAR2_202110
CPAR2_202220 CPAR2_204010 CPAR2_205070 CPAR2_205140 CPAR2_205440 CPAR2_205610 CPAR2_205730 CPAR2_205770 CPAR2_206320 CPAR2_207040 CPAR2_207170 CPAR2_207430 CPAR2_207500 CPAR2_207510 CPAR2_207840 CPAR2_208630 CPAR2_208840 CPAR2_208870 CPAR2_209220 CPAR2_209330 CPAR2_211130 CPAR2_211240 CPAR2_212680 CPAR2_212740 CPAR2_212760
CPAR2_213000 CPAR2_213320 CPAR2_213440 CPAR2_213880 CPAR2_214140 CPAR2_300080 CPAR2_300450 CPAR2_300720 CPAR2_301070 CPAR2_301160 CPAR2_301780 CPAR2_302540 CPAR2_303040 CPAR2_303950 CPAR2_400010 CPAR2_400290 CPAR2_400300 CPAR2_400330 CPAR2_401830 CPAR2_402350 CPAR2_403840 CPAR2_404140 CPAR2_404320 CPAR2_405120 CPAR2_405280
CPAR2_405390 CPAR2_405610 CPAR2_405710 CPAR2_406010 CPAR2_406290 CPAR2_406610 CPAR2_407630 CPAR2_500050 CPAR2_500230 CPAR2_501100 CPAR2_501310 CPAR2_502540 CPAR2_502760 CPAR2_503020 CPAR2_503260 CPAR2_503680 CPAR2_600020 CPAR2_600730 CPAR2_601470 CPAR2_601580 CPAR2_602050 CPAR2_602180 CPAR2_602210 CPAR2_602350 CPAR2_603160
CPAR2_603170 CPAR2_603540 CPAR2_603800 CPAR2_700030 CPAR2_700330 CPAR2_700360 CPAR2_700380 CPAR2_700710 CPAR2_701050 CPAR2_701180 CPAR2_701950 CPAR2_702020 CPAR2_702030 CPAR2_702380 CPAR2_702870 CPAR2_703390 CPAR2_703690 CPAR2_703820 CPAR2_703840 CPAR2_800790 CPAR2_801020 CPAR2_801060 CPAR2_801360 CPAR2_801890 CPAR2_801930
CPAR2_802020 CPAR2_802340 CPAR2_802990 CPAR2_803080 CPAR2_803300 CPAR2_804510 CPAR2_804940 CPAR2_806480 CPAR2_808610 CPAR2_808970 CRK1 CRP1 CSK1 CST20 CTF18 DAK2 DBF2 DBP2 DBP3 DBP5 DBP7 DBP8 DED1 DED81 DHH1
DLH1 DPS1-1 DRS1 DUN1 DUR1,2 ELF1 ENA2 ERG12 ERG8 FAB1 FAL1 FRS1 FRS2 FUN31 GAL1 GCN2 GCN20 GIN4 GLK1 GLN4 GRS1 GSH2 GUA1 GUS1 HAS1
HBR1 HCA4 HMI1 HOG1 HRK1 HRR25 HSL1 HSP60 HSP78 HSP90 HST6 HST7 HTS1 HXK1 HXK2 ILS1 IME2 IPK1 IPL1 IRE1 ISW2 KAR2 KAR3 KIC1 KIN2
KIN3 KIP1 KIP2 KIP3 KNS1 KRE30 KRS1 KSP1 LIG1 LIG4 LSC2 MAK5 MCM2 MCM3 MCM6 MDL1 MDL2 MDN1 MES1 MET14 MIS11 MIS12 MKC1 MKK2 MLH3
MLT1 MODF MPH1 MPS1 MSF1 MSH3 MSK1 MSM1 MSS116 MST1 MSW1 MVD MYO1 MYO2 MYO5 NAM2 NAM7 NPR1 PAN3 PBS2 PCK1 PEX1 PEX6 PFK1 PFK2
PFK26 PHO85 PIM1 PKC1 PKH3 PMA1 PMC1 PMR1 PR26 PRK1 PRO1 PRP22 PRP5 PRR2 PTK2 PXA1 PXA2 PYC2 RAD16 RAD3 RAD51 RAD53 RAD54 RCK2 RDH54
RFC1 RFC2 RFC3 RFC4 RIM15 RIO2 RIX7 RLI1 RNR1 RNR3 ROA1 RPT1 RPT2 RPT4 RPT5 RPT6 RVB2 SAM2 SCH9 SEC18 SES1 SGS1 SHA3 SKI2 SMC1
SMC3 SMC4 SMC5 SNF1 SNF2 SNF4 SNQ2 SPB4 SPF1 SPO11 SSB1 SSC1 SSK2 SSN3 SSZ1 STE11 SUB2 SUV3 SWE1 SWR1 TCP1 TFP1 THI6 THR1 THS1
TIF TOP2 TPK1 TPK2 TYS1 UBA1 URA2 URA6 URK1 VAS1 VMA2 VPS15 WRS1 YAK1 YBN5 YCF1 YCK2 YME1 YOR1 YTA6

GO term: ATP binding
Binding to ATP, adenosine 5'-triphosphate, a universally important coenzyme and enzyme regulator.
Identifier: GO:0005524
Synonyms: Mg-ATP binding; MgATP binding
Parent terms: is a adenyl ribonucleotide binding; is a purine ribonucleoside triphosphate binding; is a anion binding
